Organism: Homo sapiens
Source: Harmonizome dataset DisGeNET Gene-Disease Associations
Set type: disease
Association: gene-disease associations curated from genetic association studies
Measurement: genetic association by data aggregation from genome-wide association and other genetic association studies

Genes (221):
AANAT, ABO, ACP3, ACTB, ADAMTS13, ADGRG6, ADGRG7, ADIPOQ, ADIPOR1, ADRA1D, AHNAK, AKR1C3, ALB, AMH, APC, APH1A, APOD, APOE, AR, ARF6, ARG1, ARSF, ASAP1, ASAP2, ASL,
ATP2A2, ATP2B4, BDNF, BEST1, BGLAP, BMP4, BNC2, BRD2, C17orf67, CALCA, CALM1, CALM2, CALM3, CASP3, CD274, CD38, CDH13, CDKN2A, CHI3L1, CHL1, CLEC1B, CLTC, CLU, CNTNAP2, COL11A1,
COL11A2, COL4A2, COMP, CREBBP, CRP, CST3, CTNNB1, CYP2C19, DBP, DLST, DMD, DOT1L, DPP4, DPP9, DUSP2, EGFR, EPO, ESR1, ESR2, F2, F3, F5, FBN1, FBN2, FGFR3,
FGR, FKBP4, FN1, FUZ, GAD1, GART, GC, GDF15, GHSR, GPER1, GPR50, GPX3, HDAC2, HECTD1, HGF, HJV, HOXA10, HSD17B7, HSPG2, IGF1, IGFBP7, IL10, IL17RC, IL1A, IL1B,
IL5, IL6, IRX1, ITGA2B, ITSN1, KAT7, KITLG, KLK1, KRAS, LAPTM4B, LBX1, LCN2, LEP, LEPR, LGALS1, LGALS3, LRPAP1, MAP3K8, MAPK7, MATN1, MIB1, MID1IP1, MIER1, MKI67, MMP3,
MRPS30, MSC, MSH6, MT1A, MT1B, MT1E, MT1F, MT1G, MT1H, MT1M, MT1X, MT2A, MTHFR, MTNR1A, MTNR1B, MTPAP, MYBBP1A, NCOA2, NDRG1, NLRP3, NR5A1, NRGN, NTF3, NUCKS1, OCIAD2,
OCLN, PAICS, PALM2AKAP2, PAPOLA, PAX1, PAX3, PBX1, PCDH10, PDAP1, PDXP, PELP1, PITX1, PLAT, PLG, PMCH, POC5, PON1, PROM1, PRPH2, PSD, PSMD4, PYCARD, RARB, REG3A, RUNX2,
S100A12, SERPINE1, SETBP1, SFPQ, SHBG, SIRT1, SIRT5, SLC39A8, SLC4A1, SMS, SMUG1, SOCS3, SOX17, SOX6, SOX9, SPATA21, SPRY4, SRD5A2, SRSF1, SRY, STAT4, STS, SULT1E1, TBX21, TGFB1,
TGM2, THRSP, TIMP1, TIMP2, TMEFF2, TMPRSS6, TNF, TNFRSF11B, TNFSF11, TP53, TP63, TPH1, TSPAN33, TUSC2, TXN, USP8, UXT, VANGL1, VDR, VEGFA, VWF

Gene set: Androgen-Insensitivity Syndrome
Link: https://www.disgenet.org/browser/0/1/0/C0039585
